Organism: Gallus gallus
Source: Gene Ontology annotations
Aspect: biological process
Evidence codes: IEA electronic annotation; ISS sequence or structural similarity

Genes annotated directly (3):
- QKI (QKI, KH domain containing RNA binding): involved in, ISS; IEA
- RBM20 (RNA binding motif protein 20): involved in, IEA
- ZC3H14 (zinc finger CCCH-type containing 14): involved in, IEA

GO term: spliceosome-depend formation of circular RNA
Formation of circular RNAs (circRNAs) by back-splicing circularization of pre-mRNAs in a spliceosome-dependent process.
Identifier: GO:0160091
Parent terms: is a mRNA splicing, via spliceosome
